# negative regulation of hydrogen peroxide metabolic process

Organism: Sus scrofa
Source: Gene Ontology annotations
Aspect: biological process
Evidence codes: IEA electronic annotation

Any process that decreases the frequency, rate or extent of the chemical reactions and pathways involving hydrogen peroxide.

Genes annotated directly (1):
- HDAC6 (histone deacetylase 6): involved in, IEA

Further genes annotated to more specific terms (2):
- MPV17L (MPV17 mitochondrial inner membrane protein like)
- PRL (prolactin)

Identifier: GO:0010727
Synonyms: negative regulation of hydrogen peroxide metabolism
Parent terms: is a regulation of hydrogen peroxide metabolic process; is a negative regulation of reactive oxygen species metabolic process
Regulates: negatively regulates hydrogen peroxide metabolic process
Child terms with annotated genes: negative regulation of hydrogen peroxide biosynthetic process (2)
